Organism: Gallus gallus
Source: Gene Ontology annotations
Aspect: biological process
Evidence codes: IBA biological aspect of ancestor; IEA electronic annotation

Genes annotated directly (1):
- SLC25A29 (solute carrier family 25 member 29): involved in, IBA; IEA

GO term: mitochondrial L-ornithine transmembrane transport
The process in which L-ornithine is transported across a mitochondrial membrane, into or out of the mitochondrion.
Identifier: GO:1990575
Parent terms: is a L-ornithine transmembrane transport; is a mitochondrial transmembrane transport
